# positive regulation of cation transmembrane transport

Organism: Bos taurus
Source: Gene Ontology annotations
Aspect: biological process
Evidence codes: IEA electronic annotation

Any process that activates or increases the frequency, rate or extent of cation transmembrane transport.

Genes annotated directly (2):
- AMIGO1 (adhesion molecule with Ig like domain 1): involved in, IEA
- AKAP6 (A-kinase anchoring protein 6): involved in, IEA

Further genes annotated to more specific terms (35):
ATP1B3, CACNB3, CAPN3, CD19, CHP1, CXCL10, CXCL11, CXCL9, CXCR3, F2R, F2RL3, FHL1, FXYD1, FXYD2, FXYD4, FXYD5, FXYD6, FXYD7, GPER1, GRM6, HEPH, IGF1, KCNH2, KCNQ1, MS4A1,
NPPA, NPSR1, P2RX4, PDPK1, PLCG1, SCN1B, SNCA, STAC, STIM1, TRPC1

Identifier: GO:1904064
Synonyms: up regulation of cation transmembrane transport; up-regulation of cation transmembrane transport; upregulation of cation transmembrane transport
Parent terms: is a positive regulation of monoatomic ion transmembrane transport; is a regulation of monoatomic cation transmembrane transport
Regulates: positively regulates monoatomic cation transmembrane transport
Child terms with annotated genes: positive regulation of iron ion transmembrane transport (1); positive regulation of potassium ion transmembrane transport (6); positive regulation of sodium ion transmembrane transport (10); positive regulation of calcium ion transmembrane transport (17); positive regulation of cation channel activity (4)
